Disease: Refractory anemia with ring sideroblasts associated with marked thrombocytosis
Species: Homo sapiens
Database: DisGeNET, all sources
UMLS: C2826330
Class: Neoplastic Process

Score below 0.1, mostly text-mined (6):
- JAK2 (Janus kinase 2)
- SF3B1 (splicing factor 3b subunit 1)
- MPL (MPL proto-oncogene, thrombopoietin receptor)
- ALAS2 (5'-aminolevulinate synthase 2)
- CXCR4 (C-X-C motif chemokine receptor 4)
- CDK13 (cyclin dependent kinase 13)
